Disease: autosomal recessive congenital nystagmus
Species: Danio rerio
Database: Alliance of Genome Resources disease annotations
Description: A congenital nystagmus characterized by autosomal recessive inheritance.
Identifier: DOID:0111797
Synonyms: congenital motor nystagmus, autosomal recessive
Parent terms: is a autosomal recessive disease; is a congenital nystagmus
Child terms with annotated genes: autosomal recessive congenital nystagmus 8 (1)
Evidence codes: IEA electronic annotation

Associated genes (1):
- robo1 (roundabout, axon guidance receptor, homolog 1 (Drosophila)): implicated via orthology, IEA based on ROBO1 (Hsa)
